Organism: Xenopus laevis
Source: Gene Ontology annotations
Aspect: biological process
Evidence codes: IEA electronic annotation; ISS sequence or structural similarity

Genes annotated directly: acts upstream of or within, IEA (7):
- derl1.L (derlin 1 L homeolog)
- faf2.L (Fas associated factor family member 2 L homeolog)
- faf2.S (Fas associated factor family member 2 S homeolog)
- psmb2.L (proteasome subunit beta 2 L homeolog)
- psmb2.S (proteasome subunit beta 2 S homeolog)
- psmb5.L (proteasome subunit beta 5 L homeolog)
- psmb5.S (proteasome subunit beta 5 S homeolog)

Genes annotated directly: acts upstream of or within, ISS (4):
bag6.L, vcp.S, ddi2.L, bag6.S

Further genes annotated to more specific terms (102):
- anapc10.L (anaphase promoting complex subunit 10 L homeolog)
- anapc10.S (anaphase promoting complex subunit 10 S homeolog)
- anapc11.L (anaphase promoting complex subunit 11 L homeolog)
- anapc15.L (anaphase promoting complex subunit 15 L homeolog)
- anapc16.L (anaphase promoting complex subunit 16 L homeolog)
- anapc4.L (anaphase promoting complex subunit 4 L homeolog)
- appbp2.L (amyloid beta precursor protein (cytoplasmic tail) binding protein 2 L homeolog)
- appbp2.S (amyloid beta precursor protein (cytoplasmic tail) binding protein 2 S homeolog)
- aup1.S (AUP1, lipid droplet regulating VLDL assembly factor S homeolog)
- ccnf.L (cyclin F L homeolog)
- cdc26.L (cell division cycle 26 L homeolog)
- cul1.L (cullin 1 L homeolog)
- cul1.S (cullin 1 S homeolog)
- cul3.L (cullin 3 L homeolog)
- cul3.S (cullin 3 S homeolog)
- cul4a.L (cullin 4A L homeolog)
- cul4a.S (cullin 4A S homeolog)
- dcaf12.L (DDB1 and CUL4 associated factor 12 L homeolog)
- dcaf12.S (DDB1 and CUL4 associated factor 12 S homeolog)
- ddb1.S (damage-specific DNA binding protein 1 S homeolog)
- dnajc10.L (DnaJ heat shock protein family (Hsp40) member C10 L homeolog)
- dnajc10.S (DnaJ heat shock protein family (Hsp40) member C10 S homeolog)
- edem1.L (ER degradation enhancing alpha-mannosidase like protein 1 L homeolog)
- erlec1.L (endoplasmic reticulum lectin 1 L homeolog)
- erlec1.S (endoplasmic reticulum lectin 1 S homeolog)
- fbxl15.L (F-box and leucine-rich repeat protein 15 L homeolog)
- fbxl17.L (F-box and leucine-rich repeat protein 17 L homeolog)
- fbxl18.L (F-box and leucine-rich repeat protein 18 L homeolog)
- fbxl20.L (F-box and leucine-rich repeat protein 20 L homeolog)
- fbxl20.S (F-box and leucine-rich repeat protein 20 S homeolog)
- fbxl5.L (F-box and leucine-rich repeat protein 5 L homeolog)
- fbxl7.S (F-box and leucine-rich repeat protein 7 S homeolog)
- fbxo31.L (F-box protein 31 L homeolog)
- fbxo31.S (F-box protein 31 S homeolog)
- fbxo38.L (F-box protein 38 L homeolog)
- fbxo4.L (F-box protein 4 L homeolog)
- fbxo9.L (F-box protein 9 L homeolog)
- fbxo9.S (F-box protein 9 S homeolog)
- fbxw7.L (F-box and WD repeat domain containing 7 L homeolog)
- fbxw7.S (F-box and WD repeat domain containing 7 S homeolog)
- fem1b.L (fem-1 homolog B L homeolog)
- fem1b.S (fem-1 homolog B S homeolog)
- fem1c.L (fem-1 homolog c L homeolog)
- klhdc2.L (kelch domain containing 2 L homeolog)
- klhl20.L (kelch like family member 20 L homeolog)
- klhl20.S (kelch like family member 20 S homeolog)
- lrrc58.S (leucine rich repeat containing 58 S homeolog)
- ltn1.L (listerin E3 ubiquitin protein ligase 1 L homeolog)
- mad2l2.S (mitotic arrest deficient 2 like 2 S homeolog)
- maea.L (macrophage erythroblast attacher L homeolog)
- maea.S (macrophage erythroblast attacher S homeolog)
- man1b1.L (mannosidase, alpha, class 1B, member 1 L homeolog)
- nemf.L (nuclear export mediator factor L homeolog)
- os9.L (osteosarcoma amplified 9, endoplasmic reticulum lectin L homeolog)
- os9.S (osteosarcoma amplified 9, endoplasmic reticulum lectin S homeolog)
- psma5.L (proteasome subunit alpha 5 L homeolog)
- psma5.S (proteasome subunit alpha 5 S homeolog)
- psmb3.L (proteasome subunit beta 3 L homeolog)
- psmb3.S (proteasome subunit beta 3 S homeolog)
- psmc5.S (proteasome 26S subunit, ATPase 5 S homeolog)
- psme4.L (proteasome activator subunit 4 L homeolog)
- psmf1.L (proteasome inhibitor subunit 1 L homeolog)
- rad23b.L (RAD23 homolog B, nucleotide excision repair protein L homeolog)
- rad23b.S (RAD23 homolog B, nucleotide excision repair protein S homeolog)
- rbx1.L (ring-box 1, E3 ubiquitin protein ligase L homeolog)
- rbx1.S (ring-box 1, E3 ubiquitin protein ligase S homeolog)
- rmnd5a.L (required for meiotic nuclear division 5 homolog A L homeolog)
- rmnd5a.S (required for meiotic nuclear division 5 homolog A S homeolog)
- rnf10.S (ring finger protein 10 S homeolog)
- rnf7.L (ring finger protein 7 L homeolog)
- sel1l.L (SEL1L adaptor subunit of SYVN1 ubiquitin ligase L homeolog)
- spop.L (speckle type POZ protein L homeolog)
- spop.S (speckle type POZ protein S homeolog)
- spopl.L (speckle type POZ protein like L homeolog)
- spopl.S (speckle type POZ protein like S homeolog)
- spsb3.L (splA/ryanodine receptor domain and SOCS box containing 3 L homeolog)
- syvn1.L (synoviolin 1 L homeolog)
- syvn1.S (synoviolin 1 S homeolog)
- tmub1.S (transmembrane and ubiquitin-like domain containing 1 S homeolog)
- tmub2.L (transmembrane and ubiquitin-like domain containing 2 L homeolog)
- tnfaip1.L (TNF alpha induced protein 1 L homeolog)
- ube2c.L (ubiquitin conjugating enzyme E2 C L homeolog)
- ube2g2.L (ubiquitin conjugating enzyme E2 G2 L homeolog)
- ube2j1.L (ubiquitin conjugating enzyme E2 J1 L homeolog)
- ube2j1.S (ubiquitin conjugating enzyme E2 J1 S homeolog)
- ube2s.L (ubiquitin conjugating enzyme E2 S L homeolog)
- ube2s.S (ubiquitin conjugating enzyme E2 S S homeolog)
- ube4a.L (ubiquitination factor E4A L homeolog)
- ube4a.S (ubiquitination factor E4A S homeolog)
- ube4b.L (ubiquitination factor E4B L homeolog)
- ubr1.L (ubiquitin protein ligase E3 component n-recognin 1 L homeolog)
- ubr2.S (ubiquitin protein ligase E3 component n-recognin 2 S homeolog)
- ubxn8.L (UBX domain protein 8 L homeolog)
- ufd1.L (ubiquitin recognition factor in ER associated degradation 1 L homeolog)
- ufd1.S (ubiquitin recognition factor in ER associated degradation 1 S homeolog)
- usp14.L (ubiquitin specific peptidase 14 L homeolog)
- usp14.S (ubiquitin specific peptidase 14 S homeolog)
- wfs1.L (Wolfram syndrome 1 (wolframin) L homeolog)
- wwp2.L (WW domain containing E3 ubiquitin protein ligase 2 L homeolog)
- XB5919442.L (hypothetical protein LOC733811 L homeolog)
- yod1.L (YOD1 deubiquitinase L homeolog)
- znrf1.S (zinc and ring finger 1, E3 ubiquitin protein ligase S homeolog)

GO term: proteasomal protein catabolic process
The chemical reactions and pathways resulting in the breakdown of a protein or peptide by hydrolysis of its peptide bonds that is mediated by the proteasome.
Identifier: GO:0010498
Synonyms: proteasome-mediated protein catabolic process; proteasome-mediated protein catabolism
Parent terms: is a protein catabolic process
Child terms with annotated genes: proteasomal ubiquitin-independent protein catabolic process (1); ERAD pathway (28); proteasome-mediated ubiquitin-dependent protein catabolic process (77)
